T-cell adult acute lymphocytic leukemia
Xenopus tropicalis, Alliance of Genome Resources disease annotations

An adult acute lymphocytic leukemia occurring in adults and that has material basis in T cells.

Identifier: DOID:5602
Synonyms: acute adult T-cell leukemia-lymphoma; adult precursor T lymphoblastic leukemia
Parent terms: is a T-cell acute lymphoblastic leukemia; is a adult acute lymphocytic leukemia
Evidence codes: IEA electronic annotation

Associated genes (2):
- zeb2 (zinc finger E-box binding homeobox 2): implicated via orthology, IEA based on Zeb2 (Mmu)
- cntn2 (contactin 2): implicated via orthology, IEA based on Cntn2 (Mmu)
